Organism: Mus musculus (genes given as human orthologs)
Source: Harmonizome dataset MPO Gene-Phenotype Associations
Set type: phenotype
Association: gene-phenotype associations from phenotyping studies of knockout mice
Measurement: association by various assays depending on phenotype

Genes (11):
AIRE, CCR7, FAS, ID3, IL4, MAP3K14, NFKBIZ, TGFB1, THBS1, TRAF3IP2, XCL1

Set: lacrimal gland inflammation
Link: http://www.informatics.jax.org/searches/Phat.cgi?id=MP:0008880
